Organism: Xenopus laevis
Source: Alliance of Genome Resources disease annotations
Evidence codes: IEA electronic annotation

Associated genes (2):
- il10.L (interleukin 10 L homeolog): marker via orthology, IEA based on IL10 (Hsa)
- il10.S (interleukin 10 S homeolog): marker via orthology, IEA based on IL10 (Hsa)

Disease: mitral valve stenosis
A mitral valve disease that is characterized by the narrowing of the orifice of the mitral valve of the heart.
Identifier: DOID:1754
Synonyms: mitral stenoses; mitral stenosis; mitral valve stenoses
Parent terms: is a mitral valve disease
